Organism: Mus musculus
Source: Gene Ontology annotations
Aspect: biological process
Evidence codes: IEA electronic annotation

Genes annotated directly (1):
- Bin3 (bridging integrator 3): involved in, IEA

GO term: actin cortical patch localization
Any process in which actin cortical patches are transported to, or maintained in, a specific location. An actin cortical patch is a discrete actin-containing structure found just beneath the plasma membrane in fungal cells.
Identifier: GO:0051666
Synonyms: actin cortical patch localisation; establishment and maintenance of actin cortical patch localization
Parent terms: is a cellular localization
